Organism: Mus musculus
Source: Alliance of Genome Resources disease annotations
Evidence codes: IEA electronic annotation

Associated genes (1):
- Pex10 (peroxisomal biogenesis factor 10): implicated via orthology, IEA based on PEX10 (Hsa)

Disease: peroxisome biogenesis disorder 6B
A peroxisomal biogenesis disorder that is characterized by the overlapping phenotypes of neonatal adrenoleukodystrophy and infantile Refsum disease and that has material basis in compound heterozygous mutation in the PEX10 gene on chromosome 1p36.
Identifier: DOID:0081435
Synonyms: PBD6B
Parent terms: is a autosomal recessive disease; is a peroxisomal biogenesis disorder
